# PKACG (protein kinase cAMP-activated catalytic subunit gamma)

Organism: Homo sapiens
Source: KEA3, The Kinase Library library
Content: substrates predicted from peptide-array kinase motifs

Predicted substrates (823):
ABLIM3, ACTL8, ADGRG1, ADGRG7, ADRB1, AEBP2, AFAP1L2, AGAP2, AGAP3, AKAP12, AKAP17A, AKAP5, AKAP9, AKNA, ALKBH5, ALOX5, ALPK3, ALS2, ANKRD2, ANKRD33B, ANKS1A, APAF1, APBB2, APC, APTX,
AQP2, AREL1, ARHGAP11A, ARHGAP17, ARHGAP20, ARHGAP21, ARHGAP23, ARHGAP35, ARHGAP39, ARHGAP45, ARHGAP9, ARHGEF11, ARHGEF12, ARHGEF17, ARHGEF2, ARHGEF26, ARHGEF5, ARID3A, ARID4A, ARK2N, ARL6IP6, ASH1L, ASPHD1, ASPM, ATAD2,
ATF7, ATF7-NPFF, ATF7IP, ATG16L2, ATL2, ATOSB, ATP1A1, ATR, ATRX, ATXN1, AVL9, BAG6, BAHD1, BAIAP2L2, BAZ1A, BCOR, BCR, BEGAIN, BICDL2, BIVM, BMAL1, BMI1, BNC1, BOD1L1, BRAF,
BRCA1, BRD1, BRD2, BRPF1, BRWD1, BRWD3, BTK, C2CD2, CAAP1, CACNA1C, CALD1, CAMK2A, CAMK2D, CAMK2G, CAMKK1, CAMKK2, CAMSAP2, CAPN1, CAPN2, CASKIN2, CASP9, CASR, CBARP, CBFA2T3, CBX3,
CCDC120, CCDC80, CCDC86, CCDC88A, CCDC88B, CCDC92, CCNY, CCNYL1, CCPG1, CCR7, CD163L1, CDC25A, CDC25B, CDC42BPA, CDC42EP4, CDCA2, CDCA7, CDCA8, CDK11B, CDK12, CDK13, CDK14, CDK16, CDK17, CDK18,
CDK9, CDKN1A, CDKN1C, CDR2L, CENPA, CEP128, CEP170, CEP170B, CFTR, CGNL1, CHD1, CHD4, CHERP, CHGB, CHKB, CIC, CLASP1, CLDN23, CLEC16A, CLK1, CLK3, CLK4, CMYA5, CNOT12, COIL,
COMMD3-BMI1, CRACD, CRACR2B, CREBZF, CRYBG1, CRYBG3, CTDSPL2, CTNNB1, CTR9, CUL4A, CUX1, CWC22, DAAM2, DCBLD1, DCLRE1A, DCUN1D5, DDA1, DDX54, DEF6, DENND2C, DENND4A, DENND4C, DENND6A, DEPDC5, DEPTOR,
DGAT1, DGKZ, DGUOK, DLC1, DLG5, DLGAP4, DMAP1, DMXL1, DMXL2, DNPEP, DNTTIP1, DOCK2, DOT1L, DR1, DRD4, DSN1, DSP, DUOX1, DUSP11, DUSP7, DUSP9, DVL2, EBAG9, EDC3, EFS,
EHBP1L1, EI24, EIF2AK2, EIF4G1, EIF5B, ELF3, EML3, EMSY, EP400, EPB41L4B, EPS15L1, EPS8, ERMP1, ERRFI1, ESR1, ESR2, ETV1, ETV5, FAM47A, FBP1, FBXO22, FBXO41, FBXO42, FHIP1B, FHOD1,
FHOD3, FKBP15, FLII, FNIP1, FOS, FOSL1, FOSL2, FOXP4, FRAT1, FRMD4B, FRS2, FRY, FTSJ3, GABRB1, GABRB3, GALNT5, GARRE1, GAS2L1, GAS7, GATA1, GATA2, GATA3, GJD2, GLI1, GOLGA3,
GOLGA5, GON4L, GPATCH2, GPATCH8, GPBP1, GPBP1L1, GPR15, GPR161, GPR174, GRID2IP, GRIK1, GRIN1, GRIP1, GRIP2, GRK7, GRM7, GRN, GRWD1, GTF2F1, GTF2I, GTF3C1, GTF3C2, GUCA1B, H2BC3, HAUS6,
HBP1, HDAC7, HDGFL2, HEATR3, HELLS, HEPH, HERC1, HERC2, HEXD, HEXIM1, HID1, HIRA, HIVEP1, HLCS, HMGXB4, HNRNPU, HPS5, HSD17B11, HUWE1, IBTK, IER2, IER3, IFI16, IL1A, IL2RA,
ILDR1, IMMT, INAVA, INCENP, INF2, INTS3, IRAG1, IRAG2, IRF2BP2, IRF2BPL, IRS1, IRS2, JADE2, KANK1, KAT5, KATNA1, KATNIP, KCNH2, KCNJ13, KCNJ16, KCNK2, KCNK3, KCNK5, KCNK9, KCNMB4,
KCNN2, KCTD15, KDM3B, KIAA1671, KIF13B, KIF16B, KIF1C, KIF20B, KIF23, KIF27, KIF2A, KIF2C, KIF3A, KIF7, KLHDC7B, KLHL3, KMT2A, KMT2D, KNL1, KNOP1, KRAS, KRCC1, KRI1, KSR2, LAG3,
LARP1, LARP1B, LARP4B, LARP7, LATS2, LDB1, LEMD2, LIMCH1, LIMK2, LIN9, LIPE, LLGL2, LMO7, LRPAP1, LRRFIP2, LTF, LURAP1, LYAR, LYL1, LYST, MACF1, MAP2, MAP3K11, MAP3K2, MAP3K7,
MAP4K2, MAP4K3, MAP7D1, MAP9, MAPKAP1, MARCKS, MARCKSL1, MARK1, MARK4, MAST1, MAST2, MAST4, MATR3, MCM3, MCM9, MCOLN1, MCOLN2, MCTP2, MDC1, MDH1, MED13, MED14, MEPCE, METAP2, MEX3C,
MEX3D, MGA, MICAL3, MICALL1, MIDEAS, MIIP, MISP3, MKI67, MLLT3, MLPH, MLXIPL, MN1, MORC2, MORC3, MPIG6B, MSANTD4, MTF2, MTMR14, MTSS2, MTUS1, MUC16, MVD, MYBBP1A, MYBPC3, MYCT1,
MYD88, MYH15, MYO10, MYO1E, MYO1F, MYO3A, MYO7B, MYO9B, NAV2, NAV3, NCAPH, NCBP1, NCF1, NCK1, NCOA6, NCOR1, NCOR2, NEDD4, NELFA, NELFE, NEO1, NES, NET1, NFATC1, NFATC2,
NFATC4, NFRKB, NGEF, NHS, NIFK, NKD2, NOL8, NOLC1, NOP2, NOP56, NOPCHAP1, NOS3, NOXA1, NSD2, NUFIP2, NUMA1, OBSCN, ORAI1, ORC1, OSBPL11, OSBPL3, OSBPL5, OTOP3, OXR1, P2RY2,
P3H3, PABIR1, PABIR2, PAK3, PAK4, PAK5, PAK6, PALB2, PALM2AKAP2, PANK2, PAPOLG, PARP10, PATJ, PAWR, PBRM1, PCF11, PCLO, PCNT, PDCD4, PDE12, PDE1C, PDE3A, PDE3B, PDE4DIP, PDE7B,
PDE8A, PDLIM5, PELI1, PFAS, PFKFB2, PHC2, PHC3, PHETA1, PHF14, PHF2, PHF20, PHF3, PHF8, PHLDB1, PHLDB2, PIANP, PIGB, PIMREG, PIN1, PIP5K1C, PITPNB, PITPNC1, PITPNM1, PITPNM2, PKD1,
PKD2, PKP3, PLCB2, PLCB3, PLCG2, PLCL1, PLEC, PLEKHA3, PLEKHA5, PLEKHA6, PLEKHG2, PLEKHG3, PLEKHM2, PLIN5, PLK1, PLPP6, PLPP7, PLXDC2, PLXNB1, PNKP, PNN, POLR1E, POLR3C, POU2F1, POU2F3,
POU3F2, POU5F1, PPHLN1, PPIP5K2, PPM1H, PPP1R10, PPP1R12A, PPP1R12B, PPP1R12C, PPP1R13L, PPP1R8, PPP2R5D, PREP, PREX1, PRICKLE1, PRICKLE2, PRICKLE3, PRKAG2, PRKD1, PRKD2, PRKD3, PRKDC, PRP4K, PRPF38B, PRR36,
PRRC2A, PRRC2C, PRRT3, PXN, PYGB, PYGL, PYGM, PYGO2, RAB18, RAI14, RALA, RAP1A, RAP1B, RAP1GAP, RAP1GAP2, RAPGEF2, RAPGEF6, RARA, RARG, RASAL2, RASAL3, RASGRF1, RASGRF2, RASGRP2, RASSF1,
RBM15, RBM15B, RBM17, RBM34, RBM8A, RBSN, RECQL4, REM2, RERE, RET, RFX5, RGCC, RGL2, RGS18, RHBDF1, RHBDF2, RHOA, RIF1, RIPK1, RIPOR2, RIPOR3, RNF111, RNF157, RNF169, RNF19A,
RNF208, RNF217, RPL34, RPS6, RPTOR, RRAD, RSBN1, RSF1, RTN4, RWDD2B, SACK1E, SACK1G, SACK1H, SALL3, SAMSN1, SAP30, SAP30L, SAPCD2, SASH1, SASH3, SBNO1, SBSPON, SCAF1, SCAF11, SCAP,
SCARF1, SCN7A, SEC23A, SECISBP2L, SELENON, SELL, SENP7, SEPTIN1, SETD1A, SETD2, SETD5, SETX, SF1, SF3B1, SGO2, SGPP1, SH2D3A, SH3PXD2A, SHKBP1, SIK2, SIPA1, SIPA1L3, SLA, SLA2, SLBP,
SLC14A2, SLC18B1, SLC4A4, SLC66A2, SLC6A15, SLC8B1, SLC9A3, SLF2, SLX9, SMARCAD1, SMARCB1, SMARCC1, SMARCC2, SMCHD1, SNIP1, SNRK, SNX12, SNX3, SON, SORBS2, SOX5, SOX6, SOX9, SP100, SPECC1L,
SPEG, SPIN1, SPIRE1, SPN, SRBD1, SRC, SRCAP, SRGAP3, SRRM1, SRRM2, SRSF10, SRSF11, SRSF12, SRSF2, SSH3, STAR, STIM2, STK11IP, STK32C, STXBP5, SUCO, SUGP2, SUN2, SUPT16H, SUPT6H,
SVIL, SYNE2, SYNPO, SYTL1, SYTL2, TACC2, TACSTD2, TASOR, TBC1D1, TBC1D30, TBX21, TBXA2R, TCF20, TCOF1, TENT2, TERF2IP, TESK2, TGFB1I1, THEMIS2, THOC5, TKFC, TMEM131, TMEM169, TMEM217, TNNI3,
TNS1, TOP2A, TOP2B, TOPBP1, TOR4A, TP53BP1, TP53RK, TPH1, TPH2, TPR, TRA2A, TRA2B, TRAK1, TRIM17, TRPC6, TRPS1, TSPYL2, TTC39A, TTC39B, TTF1, TTN, TUSC2, TUT7, TWIST1, UBA1,
UBE2O, UBE2T, UBR1, UBR5, UFL1, UHRF1, UPF3A, URI1, USP13, USP34, USP6NL, UTP18, VANGL1, VASP, VGLL4, VPS13C, VPS50, VTN, WDR13, WDR26, WDR4, WDR43, WDR81, WNK1, WNK4,
WRNIP1, WWC3, YJU2B, ZBTB44, ZC3H11A, ZC3H11B, ZC3H13, ZC3HAV1, ZCCHC17, ZFC3H1, ZFP36L1, ZFP91, ZMYM4, ZNF106, ZNF212, ZNF318, ZNF337, ZNF518A, ZNF561, ZNF562, ZNF609, ZNF687, ZNF839
